CENPB
Homo sapiens, miEAA, miRTarBase mature

microRNAs (3):
hsa-miR-149-5p, hsa-miR-324-5p, hsa-let-7b-5p
